# PMC7285578-40478 2020 952 MOESM1 ESM.xlsx-Down In Met-Gene

Organism: Homo sapiens
Source: Enrichr library Rummagene signatures
Set type: gene sets mined from supplementary tables of open-access papers
Resource: https://rummagene.com/

Labelled down (569):
ABCG2 ABTB3 ACAN ACTA2 ACTG2 ADAD2 ADAM12 ADAMTS15 ADAMTS16 ADAMTS18 ADAMTS4 ADAMTS5 ADAMTS6 ADAMTS7 ADAMTS8 ADCYAP1R1 ADD2 ADGRD1 ADM AFF2 AICDA ALDH1A2 ALOX15B ALPL ALX3
AMH ANGPT2 ANGPT4 ANKRD24 ANKRD34A ANKS1B ANLN APC2 APLN APOD APOLD1 ARG2 ARHGAP10 ARHGAP28 ARID5B ARL4C ARL6IP4 ASPM ATG9B ATP1A2 ATP1A3 ATP1B2 AURKB B3GALT1 B3GALT5
BIRC5 BPIFA2 BPIFB1 BRINP1 CA12 CA4 CA9 CACNA1G CACNG4 CALB2 CAMK2N2 CASQ1 CASQ2 CATSPER1 CAVIN2 CCDC78 CCDC81 CCDC85A CCNB2 CD109 CD22 CD248 CDCA2 CDCA5 CDH13
CDH23 CDH4 CEBPD CELSR3 CENPA CENPF CFAP45 CGB1 CGB2 CGB3 CGB5 CGB7 CGB8 CHEK1 CHST1 CHST2 CIT CKAP2L CLEC4E CLMP CMKLR2 CNN1 CNTFR CNTN1 CNTN6
CNTNAP3 CNTNAP3B CNTNAP3C COL13A1 COL14A1 COL1A1 COL22A1 COL3A1 COL4A1 COL4A2 COL5A1 COL6A3 COLEC12 CORIN CORO2B CPA4 CPXM1 CREB3L1 CRHR1 CRLF1 CRTAC1 CRYBB3 CTLA4 CUBN CXCL1
CXCL2 CXCL3 CXCR4 CYP26A1 CYP27B1 CYSRT1 DCC DCDC2 DCLK1 DDIAS DDIT4 DDX25 DEPDC1B DGKI DKK2 DKKL1 DLGAP1 DLGAP3 DLGAP5 DPF1 DPP6 DPYSL3 DPYSL5 DRD2 DRP2
DUSP4 E2F7 EBF2 EDA EDAR EDN3 EFHB EFNA5 EFNB2 ELFN2 ELN EPHA7 F2R F2RL2 F2RL3 FABP5 FABP5P3 FABP6 FABP7 FAM156A FAM156B FAT2 FATE1 FBXL16 FBXL7
FBXO24 FBXO32 FBXW12 FHL5 FIBCD1 FIBIN FMO2 FN1 FOSB FOXD3 FOXD4 FOXD4L1 FOXD4L3 FOXD4L4 FOXD4L5 FOXD4L6 FOXL2 FOXM1 FOXS1 FRAS1 FRMD7 FSTL3 FZD10 FZD9 GABRA3
GABRE GABRQ GALNT14 GALNT15 GALNT17 GALNT9 GCNT4 GDAP1L1 GDF6 GIP GJA5 GJC1 GLDN GNG4 GPC3 GPC5 GPR37L1 GPSM2 GRID1 GRIK1 GRIN2D GSC GZMB GZMH HAPLN2
HBE1 HCAR1 HDAC9 HHIPL1 HIF3A HMGA2 HOXA11 HOXA9 HOXB2 HOXB3 HOXD10 HOXD9 HS3ST6 HSPG2 HUNK ICAM4 IGF2 IGF2BP1 IGFBP5 IGSF5 IL17RD IL2RA IL33 INMT INSRR
IQGAP3 IRAG1 IRX3 ISM2 ITGA11 ITGA8 ITGAD ITGB1BP2 JPH4 KAZALD1 KCNA5 KCNC1 KCNG1 KCNJ4 KCNK5 KCNMB4 KCNQ4 KCNT1 KCP KCTD16 KHDRBS3 KIAA1210 KIF11 KIF14 KIF18B
KIF1A KIF20A KIF23 KIF26A KIF4A KIF4B KIFC1 KIR2DL1 KIR2DL2 KIR2DL3 KIR2DL4 KIR2DL5A KIR2DL5B KIR2DP1 KIR2DS1 KIR2DS2 KIR2DS3 KIR2DS4 KIR2DS5 KIR3DL1 KIR3DL2 KIR3DL3 KIR3DP1 KIR3DS1 KIRREL2
KLHDC8A KLHL30 KLHL35 KLHL38 KLK14 KLK8 KRTAP13-2 KRTAP13-4 LAMA1 LHB LHCGR LHFPL6 LHX4 LIM2 LINC02210-CRHR1 LKAAEAR1 LMO3 LMOD1 LOX LOXL1 LOXL2 LPAR4 LPL LRFN2 LRP1B
LRRC17 LRRTM2 LY6H MAP2 MAP3K15 MAPK4 MATN3 MEX3A MICAL1 MICAL2 MID1 MINAR1 MKI67 MLLT11 MMP16 MNMIP1 MOBP MRAP MRAP2 MRPS24 MUC4 MYBL2 MYBPC2 MYCN NCALD
NCAM1 NDRG4 NECTIN1 NEFL NETO1 NEURL1 NID1 NID2 NKAIN1 NKAIN4 NKPD1 NKX6-1 NLGN3 NOG NOTCH3 NOX4 NOXO1 NR2E1 NR2F2 NR4A1 NR4A3 NRG1 NRG3 NRXN2 NT5C1A
NTF3 NTM NTNG1 NTRK2 NUSAP1 NXPH4 NYAP1 ODAD1 OR51E1 OR52N2 OSBPL10 OTOG OTX1 OVCH2 PAMR1 PBK PCDH18 PCDH19 PCDHA1 PCDHA6 PCDHA8 PCP4 PDE3A PDE7B PDLIM7
PENK PER1 PEX5L PHEX PHLDA1 PIEZO2 PITX1 PKMYT1 PLAT PLCB1 PLCXD3 PLK1 PLK5 PMEPA1 POLQ POLR2F POSTN POU3F3 POU6F2 PPEF1 PPP1R1B PRND PRR11 PRSS23 PTGER1
PTGES3L PVALB PXDN PYGM RAET1E RAET1G RAET1L RARRES1 RASGRF1 RASL12 RASSF2 RBFOX1 RBM20 RCN3 RGMA RGS1 RGS7 RGS9BP RHOV RIBC2 ROBO1 RRM2 RSPO2 RSPO3 RTEL1
S100B SACK1D SCG2 SCG5 SCUBE3 SDK2 SEC16B SEMA5A SEMA5B SERPINE2 SFRP1 SFRP4 SGCD SGCG SH2D4B SH3PXD2B SHC4 SHISA6 SHOX2 SIAH3 SKOR1 SLC12A3 SLC1A3 SLC1A5 SLC22A2
SLC22A6 SLC24A5 SLC2A1 SLC2A14 SLC2A3 SLC44A4 SLC51B SLC52A3 SLC7A11 SLC7A4 SLCO1C1 SLCO4A1 SLIT3 SMOX SMTNL2 SNAI2 SNCAIP SOX11 SPAG4 SPARC SPC24 SPC25 SPRY1 SPTSSB ST6GALNAC3
STARD13 STARD8 STC1 STC2 STOML3 STRA6 SULT1B1 SULT1E1 SYT2 SYT5 TAFA3 TAGLN TAGLN3 TBC1D2 TCHH TEKT2 TEX14 TFF3 TFRC TGM3 THBD TICRR TIMP4 TLDC2 TMEM132A
TMEM132C TMEM132D TMEM145 TMEM35A TNN TNNI1 TNNT3 TOP2A TOX TOX2 TP73 TPX2 TRARG1 TRDN TROAP TRPC6 TSC22D3 TTC34 TUBB2B TWIST2 UBE2C UNC13A UNC80 USH1C VASH2
VAX2 VCAM1 VSIG1 VSTM4 VWF WDR62 WNK2 WNT11 WNT2B WSCD2 XYLT1 ZBTB16 ZFP36 ZNF121 ZNF385C ZNF469 ZNF536 ZNF608 ZSCAN4

Study: PMC7285578
